GO term: L-arabinose metabolic process
Species: Aspergillus nidulans FGSC A4
Database: Gene Ontology annotations
Description: The chemical reactions and pathways involving L-arabinose, the D-enantiomer of arabino-pentose. L-arabinose occurs free, e.g. in the heartwood of many conifers, and in the combined state, in both furanose and pyranose forms, as a constituent of various plant hemicelluloses, bacterial polysaccharides etc.
Identifier: GO:0046373
Synonyms: L-arabinose metabolism
Parent terms: is a arabinose metabolic process
Child terms with annotated genes: L-arabinose catabolic process (5)
Aspect: biological process
Evidence codes: IEA electronic annotation

Genes annotated directly: involved in, IEA (5):
- axhA-2
- abfA
- abfC
- abfB
- axhA-1

Further genes annotated to more specific terms (5):
ANIA_02666, ANIA_08109, ANIA_04336, xdhA, ANIA_08552
